FLI1 (Fli-1 proto-oncogene, ETS transcription factor)
Homo sapiens, ChEA3, ReMap ChIP-seq library

Content: genes near the strongest ChIP-seq peaks of the factor, merged over experiments

Putative targets (1454):
MT-ND3, MT-TR, MT-TG, MT-ND4L, MT-ND4, MT-CO3, MT-TH, MT-TS2, MT-ATP6, MT-TL2, MT-ND5, MT-ATP8, MT-TK, MT-CO2, MT-TD, MT-TS1, MT-CO1, MT-TY, MT-TC, MT-TN, MT-TA, MT-TW, MT-ND2, MT-TM, MT-TQ,
MT-TI, MT-ND1, MT-TL1, MT-ND6, MT-TE, MT-CYB, MT-RNR2, MT-TV, MT-TT, MT-TP, MT-RNR1, MT-TF, IER2, STX10, ITGB2, MIR4530, ITGB2-AS1, ZFP36, PLEKHG2, MIDN, JUNB, RASA3, RNU7-1, PTPN6, MIR23A,
MIR27A, MIR24-2, MIR5684, C12orf57, KLF16, CIRBP, MIR4740, LINC01547, SLX9, PDLIM7, PPP1R14B, FKBP2, ATP5F1D, ARHGAP45, ANKRD13D, BAHCC1, HSP90AB1, MIR4647, FIBP, CCDC85B, PLCB3, SLC35B2, RHOT2, PPP1R9B, STUB1,
MIR4638, VEGFB, TRIM41, JMJD8, RHBDL1, ABHD17A, CCDC106, GPR137, ARHGEF1, SLC16A3, DBN1, DNAJC4, P4HB, ESRRA, CBARP, REXO1, WDR24, PRDX2, ARHGDIA, MIR6787, CD79A, CTSW, MIR6088, MIR661, ZNF581,
TRMT112, PRDX5, ZNF580, CATSPERZ, CIRBP-AS1, BAD, U2AF2, GPAA1, MIR6847, EXOSC4, CYC1, ERF, DOK3, TRPT1, NHERF1, MAF1, MIR3615, FOSL1, NACC1, NUDT22, KCNK4, TRMT1, TBC1D10C, NFKBIE, FOSB,
ABCA7, C8orf58, GRK2, TRIM7, GSK3A, EFEMP2, SSBP4, MIR6797, RN7SL619P, H2AX, RNU6-1238P, CCDC9, PPP1R35, MIR200CHG, RNASEH2A, WDR97, C2CD2L, PLEC, CCDC57, GADD45B, ALYREF, CBX8, SHARPIN, MIR200C, PRR7-AS1,
SH2B3, PRR7, CIC, FBXL16, ANAPC11, SPACDR, TBC1D17, ATF4, MIR141, ZNF784, ERCC1, PNPLA2, PIDD1, NPB, RPLP2, CCAR2, PNKP, SNORA52, RPS11, AKT1S1, SNORD35B, MIR6782, CARNS1, PDLIM2, STMN3,
RTEL1, LINC01970, MIR150, CHMP2A, TRIM28, PFN1, ZFP36L2, ENO3, WDR90, DEDD2, RPS19BP1, ZNF526, RN7SL525P, SLC33A2, MIR6807, METRN, PPM1N, FCGRT, FAM174C, SNORD35A, MED29, SNORD34, SNORD33, LINC01126, CNN2,
SH3BP2, SNORD32A, PAF1, ATN1, VPS28, LRRC25, OSM, SGCA, UBTF, RPL13A, INAFM1, RARA-AS1, PPP1CA, TMEM151B, RTEL1-TNFRSF6B, MIR6893, LINC01775, GPT, UBE2M, TONSL-AS1, SAMD14, HOXA9, MZF1-AS1, CRACR2B, PCYT2,
ANTKMT, GID8, DIDO1, HOXA10, DPAGT1, MIR196B, EHD1, CPSF1, DDX41, MIR4648, RTN2, SLC39A4, HOXA10-AS, TONSL, LINC01977, HMBS, ZBTB45, HOXA11-AS, MHENCR, FLT3LG, GMEB2, ATXN7L3, SHC1, CKS1B, HOXA11,
LINC00899, MIR4258, MIR4750, RPL18, RNU6-2, FLAD1, SPHK2, LYL1, RPS19, RPS6KB2, TMEM259, FAAP20, SLC25A11, TLCD1, AURKAIP1, ZBTB7B, RNF167, SCAMP4, SIRT7, NEK8, CFL1, RASSF1-AS1, ADAT3, SKI, DBP,
CSNK1D, SCARNA12, RASSF1, ZMYND10-AS1, DYNLT4, DDA1, BTBD19, PRR34-AS1, MIRLET7BHG, MIR6813, EGFL7, PRR34, MIR126, MAFG, SSH3, VASP, MILIP, LMNB2, SNORD96A, LENEP, TCEA2, ABHD8, PLXND1, SOX18, JSRP1,
RECQL4, OAZ1, LRRC14, FKRP, STRN4, MRPL34, PEAK3, MIR4513, MIR4736, SNORD95, PIH1D1, ZNF865, RCN3, ALDH16A1, MIR192, LTK, PLK3, MARCHF9, RPL19, HAGHL, MIR194-2, CCDC78, MIR142, CDK4, SNORD4B,
MIR6849, MIR1234, ABHD14A-ACY1, GABARAP, RASA3-IT1, SNORD42A, INAFM2, ASIC3, LINC01962, TRIM8, ZMYND10, PDZD7, SFXN3, PHF23, CD7, CCDC88B, NAT9, F12, SLC38A12, PCBP4, RNF44, TUSC2, ZNF213-AS1, SLC17A9, ZCWPW1,
MIR212, LINC01971, CYB561D2, LFNG, CACNB1, ACY1, NPRL2, MIR132, ABHD14B, AP4M1, AGPAT2, USHBP1, SNORD4A, ANKLE1, MCM7, SIPA1, CDHR2, ELP5, PPP1R27, CD151, MEPCE, NR1D1, TPD52L2, PTOV1-AS2, CRTC2,
TUBB4B, ABHD16B, GRK6, CASTOR1, HIC1, SLC4A2, TPGS1, SPAG7, CTDNEP1, ITPKA, MIR7155, MIR4690, PRSS57, CSK, CDK5, MIR5787, FIZ1, C9orf50, CNPY4, SLC25A22, MIR6737, SLC34A3, TAF6, TSPOAP1, FOSL2,
RPS6KB2-AS1, SACK1E, LRP3, C19orf25, MIR3188, GANAB, HOXA7, RGS19, MIR194-2HG, JUND, PRAM1, RNF181, ABHD14A, SNORD42B, INTS5, MCRIP1, OPLAH, NFIC, OPRL1, MUS81, PLCB2, PFN3, PGLS, CYSRT1, RNF224,
PANO1, EFNA4, GSEC, MIR6864, ST3GAL4, CDC42BPG, ARID3A, RNA5SP392, C11orf98, CSKMT, ADAM15, SNORA57, ZNF524, HEXIM1, VAMP5, MIR3186, OVCA2, ZFTRAF1, KIFC2, MIR6865, ATG9B, GNAI2, PHB2, MIR939, BABAM1,
RAD23A, PTPRCAP, ABCB8, S1PR4, LINC02205, SLC17A7, MBLAC1, EMG1, NTMT1, MIR4505, RPL23A, CXXC5-AS1, NR2F6, ZNF672, ZNF414, TMEM91, RNF208, PPP1R16A, CALR, MIR6515, DUSP4, ZNF213, LINGO3, TSPOAP1-AS1, FOXH1,
HYAL2, EIF4A1, CIMIP2A, HOTTIP, SNORA48, FERMT3, DVL2, B3GAT3, MKNK2, ZSWIM4, LGALS1, CREB3L4, MIR4749, TRIB3, EXOC3, EXOC3-AS1, UQCC3, TGFB1, GADD45GIP1, NELFB, MIR106B, DCST1-AS1, REEP6, PCSK4, TRIM46,
KRTCAP2, POLR2E, MIR93, SMAD7, RAB34, TMEM115, TNFRSF1B, MIR7846, NIBAN3, SNORD10, MIR25, SAPCD2, STPG3-AS1, FSTL3, EHBP1L1, OCEL1, SLC39A1, AGTRAP, ST6GALNAC6, NOXA1, EXD3, RN7SL385P, MIR3960, CDK9, RNU5E-6P,
MIR7976, MIR4487, NANOS3, STPG3, PLP2, RACK1, SNORA67, FAM89B, FAM78A, RASIP1, CYP27B1, ZFPM1, SAMD1, RN7SL752P, SLCO4A1, MSL1, EPN1, CLCF1, HOXA13, GATAD2A, CD68, LBHD1, ZNF837, USP39, ZNRD2,
ZNRD2-DT, LINC01730, MIR4316, PYGO2, MOSPD3, TWF2, RN7SL684P, FARSA, C19orf67, MIR4489, TMEM150A, ANO8, PTOV1-AS1, GTPBP3, HOXC6, MIR196A2, TMC8, PPM1M, HOXC9, MAP3K6, HEXIM2, MIR3189, CDC25B, CENPB, THOC6,
DCPS, TSC22D4, HCFC1R1, MRPL12, CXXC5, MAMSTR, AGAP2, RPS16, SERTAD1, FPGS, PTOV1, ENTPD2, HOXC-AS2, ACTG1, EML3, TNFRSF1A, TMEM88, TMC6, HSD17B1, PDXP, GRINA, LRG1, SUPT5H, TOR4A, EEF1AKMT3,
FARSA-AS1, CA11, TAFAZZIN, CCDC9B, FDX2, KISS1R, PLCB2-AS1, GAMT, CCNL2, AK1, RN7SL391P, ROM1, UAP1L1, SH2D3C, TRAF4, PCNX3, SH3BP5L, HOXC-AS3, MAPKAPK3, COPS6, WBP2, CLDN6, INTS1, MCAT, DNASE1L1,
MIR3124, MAP3K11, MIR1181, SNORD3J, CISH, SH2D3A, ZMIZ1, PER1, PCOLCE-AS1, MPDU1, HNRNPF, DCAF15, HOXC10, RPS5, MCRIP2, PODNL1, NDUFS7, VPS9D1-AS1, GP1BA, S100P, TGFB1I1, MINCR, LINC02481, MIR4754, MIR6825,
ZGLP1, SNORA70, PYCR1, SLC25A10, CORO1B, MAFK, C20orf181, STK40, HOXC-AS1, MED22, RPL7A, TSPO, METTL26, SOCS3, METTL1, FASTK, CYB5D1, RPL29, TMEM223, ENO2, PIM3, MIR6514, TNNI3, MXRA8, BEST2,
ANKRD9, DUSP6, SPATA2L, GPS2, TNFRSF12A, YIF1A, CBX4, SNORD24, HCFC1, CNIH2, ZNHIT2, TLR9, TMEM187, RAVER1, LRRC24, DENND4B, SNORD36B, SLC39A13, USE1, ZMIZ1-AS1, KDM6B, SNORD36A, TRIM47, PCOLCE, VAV1,
GLI4, HOXA3, SNORD36C, DAZAP1, KBTBD4, MRGBP, CLDN7, MIR5188, NOL12, MIR6846, DHPS, MATCAP1, RHOF, PLIN5, GFY, ST6GALNAC4, UBXN1, MIR6748, RNF166, CTU2, PTH2, COASY, TNFRSF18, POU2F2, MIR6750,
UBC, LINC01089, RAB1B, ITGB7, RNF126, PDE4A, MIR4672, GPR132, MAGEF1, NOS3, TNNT1, ADCK5, NPDC1, SETD1B, HCFC1-AS1, TMUB1, ISYNA1, BCKDK, CBX2, DAND5, MRPL53, RHBDF2, LZTS2, SENP3-EIF4A1, TMEM179B,
MIR5695, RNU5E-10P, MOGS, SCN1B, MAN2A2, AP5S1, EIF5A, TMEM151A, TSEN54, AGRN, MAPK11, ZNF276, DCST1, DCST2, ARHGAP4, SYCE2, IZUMO1, TNFRSF4, NXF1, SLC7A10, CASKIN2, MIR6883, R3HDM4, SENP3, MIR3202-1,
PLCD3, NAA10, IQCN, NOL4L, VPS9D1, TM7SF2, ENTPD8, BEST4, FBXL18, TMEM129, TACC3, RENBP, SQSTM1, MADCAM1, EXOC3L1, SH3BP1, GLB1L, STK16, DNAAF3, MGAT4B, FGR, MZF1, DENND3, MIR6821, MTA2,
MAPK12, SYNGR3, NCLN, ACBD4, MYADML2, MIR1199, BICDL2, TXN2, MRPL49, NR4A1, TNRC18, SYTL1, E2F4, SEMA3B-AS1, GFER, NOXO1, SPEF1, FAU, NRSN2-AS1, SURF2, CEND1, VAMP2, SEMA3B, RAC3, SURF1,
NOL4L-DT, ZNF696, CTDSP1, SPACA4, WBP1, CLDN9, NDOR1, TMEM203, ARMC5, PRKCZ-AS1, LKAAEAR1, BBC3, UNC13D, ICAM3, KIF26B, PIGX, C8orf82, PRCD, TMUB2, NRROS, NAGLU, MLX, MAGIX, CATSPERG, MISP3,
HOXA6, NRSN2, PRICKLE3, CENPX, TUBA4B, ICAM5, MIR6786, PRKD2, LRRC45, HOXC8, C11orf68, BTG2, CDC37, BTG2-DT, MIR4321, ASB16-AS1, AGAP3, NUDT8, TTC31, FSCN2, RNA5SP473, DRAP1, VKORC1, SHANK1, CCDC142,
MIR1229, RN7SL657P, INO80B-WBP1, STK11, INO80B, AHDC1, ZNF497, WDR83OS, PALM, CEBPA, SECTM1, TPRN, GRIN3B, TEDC1, ICAM4, SERTAD3, FCN3, SEPTIN1, PPP1R13L, TSPAN31, LTBP3, RPS6KA4, FLYWCH2, PRKACA, NTSR1,
DCXR, LINC01063, CD248, MCM2, POLR1G, TPRA1, KCNK7, CCDC51, TNFSF13, TMA7, ATRIP, B4GALT3, ZMYND19, PACS2, SLC29A1, MAN1B1-DT, RIN1, INAVA, MAN1B1, PGAM5, C5AR1, NDUFAF8, DLL4, CEBPA-DT, MIR7114,
AMH, TEPSIN, ICAM1, FBXW9, PPAN, CELF1, TRIM65, HINFP, PPAN-P2RY11, MIR26B, MIR301B, MBD3, TYROBP, LINC00659, MRPL20, PTPMT1, SNAI3, HCST, MIR130B, MIR4674, NALT1, SLC35E1, PRR19, SNORD105, PITPNC1,
NDUFS3, NFKBID, BCL2L12, JADE2, TBL3, NOTCH1, RPL10, RASAL3, JAK3, SLC2A4, JTB, MMP25, CRIP1, SLBP, ZNF263, ZBTB7A, LINC00921, ZNF598, MGRN1, EFNA3, SBNO2, NPW, SNORA9, HOTAIR, MIEF1,
KCNH2, SNHG15, SMARCD2, MIR9-3, POLR2L, FSCN1, CDT1, IRF3, SNORD105B, CYTH4, RNU6-118P, GRWD1, ENG, CLEC11A, MIR9-3HG, ZNF517, MYO1G, GRPEL1, RHOG, PIEZO1, FES, OGFR, SYT5, SLC34A1, RNU6-993P,
WDR83, MUC1, LTC4S, MAN2B1, SLC25A29, TSPAN4, P2RY11, CAPN10, CAPN10-DT, YBX2, HMGA1, MAP3K14-AS1, PLPPR2, DVL1, FOS, ADGRE5, B4GALT2, CCDC12, ACTB, NBEAL2, RN7SL850P, SURF6, INSL3, ATP6V0B, ARRDC1,
MIR589, UBALD1, NOL3, NYAP1, B9D2, PLVAP, PKN1, JUN, ZNF771, OGFR-AS1, APC2, PSCA, TFAP4, RNU6-927P, GNA15, DRAXIN, ANKRD13B, MIR6785, PRSS53, SLC26A1, NDUFS2, MAD2L2, FBXL6, ARL16, HES1,
C2orf68, HDAC10, PAFAH1B3, MRFAP1L1, MIR6749, WIZ, RASGRP2, MIR345, FAM180B, PROCA1, MIR1470, SOX15, GGA1, LINC00686, MIR324, KCNK6, TTLL10-AS1, SWSAP1, LINC01841, VPS11, HOXC4, LSM10, EFNA2, JUN-DT, NEURL4,
OTUB1, DPH1, HGS, DMWD, PBXIP1, DGKZ, SDF2L1, IDUA, ELMO3, MIR4722, ODAD1, RN7SL236P, DGKQ, KAT8, HOXC11, ZNF3, NECAB3, NPHP4, BRMS1, RBCK1, CIAO3, MIR6835, TUT1, ADAMTS4, TRIP10,
ANGPTL6, DUSP7, LINC01058, ZBTB46, MIR92B, PPOX, GPR108, REEP4, MIR4309, KAZALD1, PHGR1, LINC02870, BCOR, HYAL1, DNASE2, EMP3, SUPT4H1, TBX10, SNORD118, KLF1, FBXL19, STAC2, FBXL19-AS1, TMBIM1, LINC02482,
ZNF385A, HR, TMEM107, RTKN, SEMA6B, PPCDC, MGAT1, PWWP2B, SLC5A2, RPS15, SOX12, MIR4669, CABP4, RN7SL219P, SNORA31, RNF225, MIR6872, ELF4, NQO2, ARID5A, GPR152, LINC01011, SMPD5, MIR6791, BMI1,
RNU6-244P, B4GAT1, USP21, ACTL10, GCDH, RNF151, LRCH4, CATSPERQ, MCEMP1, GRIFIN, CENPM, CAMK2N2, REX1BD, C19orf53, LIF, FUT7, HPN, MIR6769A, GIT1, ZBTB42, RETN, MAP3K5, ZNHIT1, BRF1, ZNF48,
SLC27A5, SCAF1, PXMP2, TTLL10, PGS1, MIF4GD, MIR6751, POLE, CHST13, ATP6AP1, ITGA7, BLOC1S1, PLOD3, MIR328, LIMD2, CD164L2, WNT1, YIF1B, E2F1, SLC52A2, KCNAB2, KCNJ14, TBL2, ZNF692, RARG,
MYO1F, ISG15, PTK2B, ZNF646, KANK3, ZNF668, MBP, APRT, RPL8, GPR35, MIR6738, SPI1, GPX4, NOTUM, TRIM35, DLG4, SMAD3, LAMTOR4, MRPL38, ZNF7, CCM2, HGH1, RNU6-487P, LMAN1L, LRRN4CL,
FRAT1, HES7, MRPS23, EMD, LLGL2, TPT1-AS1, SLCO4A1-AS1, TPT1, CCDC24, TAF6L, KLC2, STX5, HES4, C20orf203, SNORA78, HOOK2, FGFRL1, ANKRD63, TUBGCP6, RRAS, UQCR11, VPS18, ADAP1, TYK2, FBXO24,
SNHG9, SLC9A3-AS1, MIR6850, PHYKPL, TFR2, ZNF629, RDH5, RPS2, DDX39A, ROCK2, ASB6, DPH2, PRX, MIR152, AKT1, NDUFS8, PPP4C, ORAI3, FTSJ3, CCND1, LSM4, GIPC3, FRAT2, COPZ2, DPH7,
EEF1AKMT4-ECE2, ALG3, STIM1, RNU6-940P, CFAP184, LINC01220, TRAPPC5, BRAT1, IRF2BPL, TMEM205, GPR62, CHMP6, UNC45A, MRPL4, FURIN, MYMX, TMEM134, OST4, LBX2-AS1, POLRMT, NSMF, RAB3D, FBRSL1, ITGA5, COX8A,
SLC6A6, CRK, LBX2, NARF, CYBC1, ZNF395, SH2B2, MIR429, CDC34, GPR17, CCDC194, FGF22, RARA, ALDOA, SNX33, GCAT, HSF4, RN7SL215P, RN7SL126P, MIR5189, TRIP6, SH3GL1, GNG8, WFIKKN1, HOXA5,
TMSB10, PIP5KL1, MIR4687, ANKZF1, BIK, PIGO, IMP3, ATG9A, RREB1, MIR6875, TBC1D2B, PRR25, LSM14B, SH2D7, ALOXE3, LRRC46, GEMIN7, MRPL10, SDF4, NEAT1, MARK4, BLOC1S4, TBC1D24, TBC1D14, ZNF469,
LINC00963, TMEM250, FUT1, SETD1A, PTGIR, RNA5SP296, B3GALT6, ID2, RFNG, GPS1, MIR7113, UROC1, PLEKHO2, PHF13, EIF4A2, PCGF1, ZYX, CBFA2T3, MIR200A, PLEKHJ1, UBA52, SNORD2, PSME1, CCDC159, ADAMTSL5,
CAMK2G, TRABD2A, SYVN1, AUP1, SPATA32, MARS1, FGF21, CAMTA2, MEFV, ZNF296, HTRA2, TADA2B, RTN4RL2, PSMC5, DMPK, MRI1, SH2D6, MIR4298, CAPG, ARRB1, DIPK1B, GREP1, LINC02166, SF3A2, EPOR,
EMILIN1, ACADVL, STOML2, ACAP1, WNT10B, CYTH2, DOK1, PLPP7, BLACE, SNORA64, MIR6892, MIR200B, LRFN3, LINC01353, ALDH3B1, ID1, AXIN1, SOX4, SRRT, GGA3, GDI1, RNU4-27P, C19orf73, MIR4691, NRARP,
MIR6789, PPFIA3, H1-0, C20orf144, RN7SKP239, IER5L, ZFP36L1, TNFRSF6B, UNCX, MRPS7, MIRLET7G, KLHL21, SCAMP2, MIR1248, SNORA81, FLNA, PSMD12, GNB2, SCRN2, PSMA7, SNORD41, GNG13, TLX2, SLC35G6, SLC43A3,
IL40, TNFRSF13C, EIF3G, PLXNB1
